Organism: Gallus gallus
Source: Gene Ontology annotations
Aspect: biological process
Evidence codes: IEA electronic annotation

Genes annotated directly (2):
- COLEC10 (collectin subfamily member 10): involved in, IEA
- COLEC11 (collectin subfamily member 11): involved in, IEA

GO term: positive regulation of opsonization
Any process that activates or increases the frequency, rate or extent of opsonization.
Identifier: GO:1903028
Synonyms: up regulation of opsonization; up-regulation of opsonization; upregulation of opsonization
Parent terms: is a positive regulation of immune effector process; is a positive regulation of phagocytosis; is a regulation of opsonization
Regulates: positively regulates opsonization
